Gene list: recruiting
Species: Homo sapiens
Database: Harmonizome dataset GeneRIF Biological Term Annotations
Set type: biological term
Association: gene-biological term associations from literature-supported statements describing functions of genes
Measurement: association by literature curation

Genes (272):
ACTG1, ADRA1D, AFTPH, AGTR2, AHCYL1, AIRE, AKAP9, AKT1, APBB1IP, APOC3, APP, ARHGAP33, ASH2L, ATF2, ATF6, ATM, BAHD1, BMP2, BNIP2, BNIP3, BRD2, BUB1B, CAMP, CCL2, CCL4,
CCL5, CCND1, CD2, CD28, CD3G, CD40LG, CD44, CD48, CD82, CDC42, CDH1, CDK5R2, CDX2, CFLAR, CFTR, CGNL1, CKAP5, CLDN7, CLTC, CNR2, CPEB1, CRKL, CSNK1A1, CTBP1, CTNNAL1,
CTNNBIP1, CXCL1, CXCL12, CXCL13, CXCL17, CXCL8, DACH1, DDB1, DDB2, DLG1, DNAJB4, DTNA, E2F1, EDARADD, EHD1, ENPP2, EPB41, ERC1, ESR1, EZR, F3, FAM107A, FANCD2, FAS, FCGR3B,
FGB, FGF2, FMR1, FOXM1, FRS3, FZD9, GPR55, GRB2, GRSF1, H1-4, H2AZ1, HAS2-AS1, HDAC1, HDAC3, HDAC4, HDAC5, HELLS, HES1, HIF1A, HNRNPC, HNRNPF, HNRNPH1, HNRNPL, IGF1, IL17A,
IL18, IL1R1, IL22, IL4, INPPL1, INSR, IQGAP1, ISG15, ITGAM, JAK3, JAM3, JUND, KAT2A, KAT5, KCNN4, KDM5D, LAMTOR2, LCK, LIMS1, MAP1LC3A, MAPK1, MAPK8, MBD1, MDM2, MDM4,
MECOM, MEN1, MGLL, MICALL1, MIR24-1, MMP2, MPG, MRE11, MTBP, MYB, MYC, NBN, NCK1, NCOA1, NCOA3, NEDD8, NF1, NFYB, NIN, NOS3, NPM1, NR1D2, NRIP1, NRL, NT5E,
OCLN, PA2G4, PALLD, PCDH10, PCNA, PDE6D, PDLIM1, PEX26, PHF2, PHF8, PIAS4, PIK3CB, PIP5K1A, PKP1, PLA2G6, PLCB3, PLD1, PLD2, PLEKHG6, PLP1, PML, POLH, POLR2A, PPA1, PPIA,
PRKCB, PRKCZ, PRKDC, PROS1, PSME4, PTEN, PTK2, PTPN1, PTPRC, RAB8A, RAD50, RAP1A, RAPGEF1, RARA, RARB, RASA1, RFK, RHOB, RHOC, RIGI, RMI1, RNF2, ROBO3, RPGR, RPL11,
RUVBL1, SALL4, SELE, SELPLG, SFTPA1, SH2D1A, SHC1, SIN3A, SKIL, SLC4A4, SMAD1, SMAD5, SMAD6, SMARCA2, SMARCA4, SMG1, SMN2, SND1, SP1, SP3, SPI1, SPRED1, SQSTM1, SRSF3, SS18,
SSRP1, STAT3, STAT6, STAU1, STK35, STK39, STUB1, SUFU, SUV39H1, SYNRG, TACC3, TBL1Y, TBP, TERF2, TERF2IP, TERT, TFAP2A, TFRC, TGFB1, THBD, TICAM2, TIRAP, TNF, TNFRSF10A, TNFRSF10B,
TP53, TPP1, TREML1, TSG101, TSPYL2, TTK, TUFM, VASP, VAV1, VDAC3, VIL1, VIM, VWF, WNK1, WNT2, XPA, XPC, XRCC6, ZC3HAV1, ZEB1, ZEB2, ZNF148
